Gene list: proteasomal protein catabolic process (GO:0010498)
Species: Drosophila melanogaster
Database: FlyEnrichr library GO Biological Process GeneRIF Predicted zscore
Set type: genes predicted for the term from their co-expression with genes already linked to it

Genes (13):
- pzg (putzig)
- dx (deltex)
- hop (hopscotch)
- mod(mdg4) (modifier of mdg4)
- Chro (Chromator)
- CtBP (C-terminal Binding Protein)
- ADD1 (ADD domain-containing protein 1)
- H (Hairless)
- disp (dispatched)
- Gug (Grunge)
- nito (spenito)
- mnb (minibrain)
- Polr2A (RNA polymerase II subunit A)
